# G protein-coupled glutamate receptor binding

Organism: Homo sapiens
Source: Harmonizome dataset GO Molecular Function Annotations 2025
Set type: molecular function
Association: gene-molecular function associations from curated gene annotations
Measurement: association by literature curation

Genes (8):
FYN, HOMER1, HOMER2, HOMER3, NECAB2, NHERF1, NHERF2, PRNP

Link: http://amigo.geneontology.org/amigo/term/GO:0035256
